# arhgef3

Organism: Homo sapiens
Source: Harmonizome dataset GeneRIF Biological Term Annotations
Set type: biological term
Association: gene-biological term associations from literature-supported statements describing functions of genes
Measurement: association by literature curation

Rho guanine nucleotide exchange factor (GEF) 3. Rho-like GTPases are involved in a variety of cellular processes, and they are activated by binding GTP and inactivated by conversion of GTP to GDP by their intrinsic GTPase activity. Guanine nucleotide exchange factors (GEFs) accelerate the GTPase activity of Rho GTPases by catalyzing their release of bound GDP. This gene encodes a guanine nucleotide exchange factor, which specifically activates two members of the Rho GTPase family: RHOA and RHOB, both of which have a role in bone cell biology. It has been identified that genetic variation in this gene plays a role in the determination of bone mineral density (BMD), indicating the implication of this gene in postmenopausal osteoporosis. Alternatively spliced transcript variants encoding different isoforms have been found for this gene. [provided by RefSeq, Jul 2008] (NCBI Entrez Gene Database, 50650)

Genes (2):
- ARHGEF3 (Rho guanine nucleotide exchange factor 3)
- RHOA (ras homolog family member A)
